Organism: Bos taurus
Source: Gene Ontology annotations
Aspect: molecular function
Evidence codes: IEA electronic annotation; ISS sequence or structural similarity

Genes annotated directly (7):
- GSS: enables, IEA; ISS
- LANCL1: enables, IEA
- LOC783879: enables, IEA
- MGST2: enables, ISS
- MMACHC (metabolism of cobalamin associated C): enables, IEA; ISS
- PTGES (prostaglandin E synthase): enables, ISS
- PTGES2 (prostaglandin E synthase 2): enables, ISS

GO term: glutathione binding
Binding to glutathione; a tripeptide composed of the three amino acids cysteine, glutamic acid and glycine.
Identifier: GO:0043295
Parent terms: is a anion binding; is a modified amino acid binding; is a oligopeptide binding; is a sulfur compound binding
